Set: metap2
Species: Homo sapiens
Database: Harmonizome dataset GeneRIF Biological Term Annotations
Description: methionyl aminopeptidase 2. This gene is a member of the methionyl aminopeptidase family and encodes a protein that binds 2 cobalt or manganese ions. This protein functions both by protecting the alpha subunit of eukaryotic initiation factor 2 from inhibitory phosphorylation and by removing the amino-terminal methionine residue from nascent protein. Increased expression of this gene is associated with various forms of cancer and the anti-cancer drugs fumagillin and ovalicin inhibit the protein by irreversibly binding to its active site. A pseudogene of this gene is located on chromosome 2. [provided by RefSeq, Jul 2008] (NCBI Entrez Gene Database, 10988)
Set type: biological term
Association: gene-biological term associations from literature-supported statements describing functions of genes
Measurement: association by literature curation

Genes (3):
METAP1, METAP2, SRC
